Organism: Caenorhabditis elegans
Source: Alliance of Genome Resources disease annotations
Evidence codes: IEA electronic annotation

Associated genes (1):
- dyn-1 (Dynamin): implicated via orthology, IEA based on DNM1 (Hsa)

Disease: developmental and epileptic encephalopathy 31B
A developmental and epileptic encephalopathy characterized by early-onset epilepsy, generalized muscular hypotonia, visual impairment, and severe neurodevelopmental delay that has material basis in homozygous mutation in the DNM1 gene on chromosome 9q34.
Identifier: DOID:0070376
Synonyms: DEE31B; developmental and epileptic encephalopathy 31B, autosomal recessive
Parent terms: is a autosomal recessive disease; is a developmental and epileptic encephalopathy
